# UDP-N-acetylglucosamine transmembrane transport

Organism: Canis lupus familiaris
Source: Gene Ontology annotations
Aspect: biological process
Evidence codes: IBA biological aspect of ancestor; IEA electronic annotation; ISS sequence or structural similarity

The process in which UDP-N-acetylglucosamine is transported across a membrane.

Genes annotated directly (2):
- SLC35B4 (solute carrier family 35 member B4): involved in, IBA; IEA
- SLC35A3 (solute carrier family 35 member A3): involved in, ISS; IEA

Genes annotated directly: involved in, IEA (4):
SLC35D2, SLC35D4, SLC35G6, SLC35D1

Identifier: GO:1990569
Parent terms: is a pyrimidine nucleotide-sugar transmembrane transport
